Transcription factor: ZNF213 (zinc finger protein 213)
Species: Homo sapiens
Database: ChEA3 tissue library, urinary
Content: genes co-expressed with the factor in samples of this tissue

Co-expressed genes (300):
TBC1D10B, NELFA, CC2D1A, SH3GL1, ENTREP3, AKT1S1, MRPL4, MIER2, MAP2K2, ADAT3, PIK3R2, PLEKHH3, LRWD1, TONSL, ZNF696, ZNF707, NFKBIB, ZC3H18, ALDH16A1, C19orf25, ZNF296, SLC39A3, ARHGAP39, CSNK1D, DDA1,
OGFOD3, FLYWCH1, RANBP3, TIGD5, ESS2, KLHL26, RABL6, STK11, BICRA, CIAO3, SCRIB, KHSRP, EFNA2, TRIM11, STRN4, BRF1, LIN7B, FOXRED2, TAB1, PRR14, TEDC1, ZC3H3, BLOC1S3, SF3A2, ATP13A2,
DDX51, LLGL1, SNX15, ZNF764, MED25, RAVER1, OTUB1, FBRS, CHERP, FAAP20, MAP1S, HSD17B1, RHBDD3, IRF2BP1, LRFN3, FOXK2, ZNF777, CDT1, ADCK2, SETD1A, PPP6R1, NDOR1, CCDC120, RNASE10, INTS1,
PIDD1, GATAD2A, FRS3, MYPOP, TSEN54, TJAP1, WIZ, NUBP2, ABHD17A, ACTMAP, WDR83, LRRC14, KCNC1, PAQR4, ZNF787, TBL3, ELK1, ZNF444, CTB-50L17.10, ABHD8, EMC10, POM121, TMUB1, HMG20B, HCFC1,
TUT1, PIGS, FNDC10, RADIL, TMEM250, APBA3, NCAPH2, SGTA, POLRMT, ZNF687, PIN1, TUBGCP2, GPR137, ATG2A, CLN6, MEN1, PCNX3, WNK2, FAAP100, DNAAF5, ABCB8, EVI5L, H2AX, BTBD2, EPOP,
PPP1R37, POLL, VPS37C, PDX1, SCAMP4, FZR1, SIRT7, PRR7, NKIRAS2, DLX4, GRIN2C, FRAT1, PYCR2, ZNF837, PKN1, MTG2, PPFIA3, CCDC97, GTPBP3, CACTIN, APC2, POM121C, RTBDN, MED15, INPP5E,
REPIN1, BAG6, RNPS1, GMEB2, C19orf47, PRCC, RNF126, MLST8, KLC2, CDX2, U2AF2, MED22, TRABD, TMEM201, OTP, DMWD, SEMA4F, CLBA1, AP5B1, DPF1, TELO2, FAM3A, INO80E, NUMBL, NELFB,
SIRT6, GNA11, CNNM3, DPH1, TERF2, NRGN, SNAP29, REXO1, ZNF865, DBF4B, MS4A4E, SYMPK, DPF2, PIAS4, E2F2, ZNF212, ZNF282, BRSK2, AGAP3, ZFPM1, RPTOR, PRKCSH, NCLN, MED16, ZNF576,
NR2F6, DGCR2, MED26, ZFP64, ZNF517, MBD3, HROB, ZNF768, PKMYT1, TP73, CSNK1E, ANKRD9, TMUB2, MTHFSD, FGF22, AP2A1, MAPK7, ASIC3, GMPPB, HSD17B1P1, MAP7D1, PLPPR2, MAP3K11, PAK4, TMEM198,
MIEF2, NRL, CCDC157, XRCC3, CSK, TRIM65, CCDC85C, LOC440461, PRPF19, ANKRD16, DAZAP1, ZNF668, TOP3A, KCTD5, EDC3, FBXW9, NUP62, DHRS11, RNF187, RUNDC1, SCAF1, CIZ1, MEPCE, SHKBP1, HSF1,
MAEA, COL20A1, G6PC3, ALKBH4, TOR2A, PYCR3, CABLES2, TMEM129, CNOT3, PLD6, FBXL6, SLC35H1, DDX54, C22orf46P, GTPBP1, RTN2, THOP1, HNRNPUL1, ABCC10, MEX3D, ALG1L1P, NFKBIL1, BORCS8-MEF2B, ISG20L2, LRRC46,
FANCE, GNB1L, FBXL19, INTS11, FOXC1, FEM1A, TACC3, HSPBP1, PPP2R3B, GIPC1, ATP13A1, PRMT2IP, ZNF74, POLR2A, TRIM28, KLF16, YTHDF1, ZNF425, ABCD1, CTU1, TIGD3, CCDC116, POLR2E, ZNF503, CERS1
